Organism: Danio rerio
Source: Gene Ontology annotations
Aspect: biological process
Evidence codes: IGI genetic interaction; ISS sequence or structural similarity

Genes annotated directly (2):
- minar1 (membrane integral NOTCH2 associated receptor 1): involved in, ISS
- bicdl1 (BICD family like cargo adaptor 1): acts upstream of or within, IGI with UniProtKB:A0JNT9 PMID:20360680

Further genes annotated to more specific terms (8):
- bcl11ab (BCL11 transcription factor A b)
- dip2ba (DIP2 acetate--CoA ligase B (putative)a)
- epha4a (eph receptor A4a)
- epha4b (eph receptor A4b)
- fignl2 (fidgetin like 2)
- sfpq (splicing factor proline/glutamine-rich)
- slit3 (slit homolog 3 (Drosophila))
- tncb (tenascin Cb)

GO term: negative regulation of neuron projection development
Any process that decreases the rate, frequency or extent of neuron projection development. Neuron projection development is the process whose specific outcome is the progression of a neuron projection over time, from its formation to the mature structure. A neuron projection is any process extending from a neural cell, such as axons or dendrites (collectively called neurites).
Identifier: GO:0010977
Parent terms: is a regulation of neuron projection development; is a negative regulation of cell projection organization
Regulates: negatively regulates neuron projection development
Child terms with annotated genes: negative regulation of axonogenesis (5); negative regulation of neuron projection regeneration (4); negative regulation of dendrite development (1)
